Organism: Mus musculus
Source: Alliance of Genome Resources curated wild-type expression
Aspect: anatomical structure

Genes expressed here (6):
- Btd (biotinidase): (TS28, immunohistochemistry) PMID:16107307
- Fn1 (fibronectin 1): (TS28, immunohistochemistry) PMID:22383091
- Otog (otogelin): (TS26, immunohistochemistry) PMID:11506947; (TS27, immunohistochemistry) PMID:11506947; 1 more
- Otogl (otogelin-like): (TS27, immunohistochemistry) PMID:23122586; (TS27, RNA in situ) PMID:23122586; 1 more
- Otol1 (otolin 1): (TS27, immunohistochemistry) PMID:20856818
- Strc (stereocilin): (TS27, immunohistochemistry) PMID:21165971; (TS28, immunohistochemistry) PMID:24920589; 1 more

Structure: tectorial membrane
Identifier: EMAPA:35851
Parent terms: part of cochlear duct
